Organism: Homo sapiens
Source: miEAA, miRTarBase mature

microRNAs (1):
- hsa-miR-26b-5p

microRNA set: FGGY
